# sciatic neuropathy

Organism: Danio rerio
Source: Alliance of Genome Resources disease annotations
Evidence codes: IEA electronic annotation

Disease or damage involving the SCIATIC NERVE, which divides into the PERONEAL NERVE and TIBIAL NERVE (see also PERONEAL NEUROPATHIES and TIBIAL NEUROPATHY). Clinical manifestations may include SCIATICA or pain localized to the hip, PARESIS or PARALYSIS of posterior thigh muscles and muscles innervated by the peroneal and tibial nerves, and sensory loss involving the lateral and posterior thigh, posterior and lateral leg, and sole of the foot. The sciatic nerve may be affected by trauma; ISCHEMIA; COLLAGEN DISEASES; and other conditions. (From Adams et al., Principles of Neurology, 6th ed, p1363)

Associated genes (159):
- pdgfra: marker via orthology, IEA based on Pdgfra (Rno)
- nefla: marker via orthology, IEA based on Nefl (Rno)
- il6r: marker via orthology, IEA based on Il6r (Rno)
- rchy1: marker via orthology, IEA based on Rchy1 (Rno)
- cdkn1bb: marker via orthology, IEA based on Cdkn1b (Rno)
- pcna: marker via orthology, IEA based on Pcna (Rno)
- cyp11a1.1: marker via orthology, IEA based on Cyp11a1 (Rno)
- ngfrb: marker via orthology, IEA based on Ngfr (Rno)
- cacna1da: marker via orthology, IEA based on Cacna1d (Rno)
- il10: implicated via orthology, IEA based on Il10 (Rno)
- sod1: implicated via orthology, IEA based on SOD1 (Hsa); IEA based on Sod1 (Rno)
- creb1b: marker via orthology, IEA based on Creb1 (Rno)
- mc4r: marker via orthology, IEA based on Mc4r (Rno)
- cers2a (ceramide synthase 2a): marker via orthology, IEA based on Cers2 (Rno)
- sigmar1: marker via orthology, IEA based on Sigmar1 (Rno)
- scn5lab: implicated via orthology, IEA based on Scn10a (Rno)
- ccl35.2: marker via orthology, IEA based on Ccl2 (Rno), Ccl5 (Rno)
- abcc9: marker via orthology, IEA based on Abcc9 (Rno)
- tnfrsf1a: marker via orthology, IEA based on Tnfrsf1a (Rno)
- ppargc1a: implicated via orthology, IEA based on Ppargc1a (Rno)
- rangap1b: marker via orthology, IEA based on Rangap1 (Rno)
- cnr2 (cannabinoid receptor 2): implicated via orthology, IEA based on Cnr2 (Rno)
- si:ch211-125e6.11: marker via orthology, IEA based on Reg3b (Rno)
- nefmb: marker via orthology, IEA based on Nefm (Rno)
- hmgb1a (high mobility group box 1a): implicated via orthology, IEA based on Hmgb1 (Rno)
- fubp1: marker via orthology, IEA based on Fubp1 (Rno)
- c3a.2: marker via orthology, IEA based on C3 (Rno)
- apoea: marker via orthology, IEA based on Apoe (Rno)
- gfra1a: marker via orthology, IEA based on Gfra1 (Rno)
- grin2bb: marker via orthology, IEA based on Grin2b (Rno)
- ccl38.1: marker via orthology, IEA based on Ccl2 (Rno)
- pmp22b: marker via orthology, IEA based on Pmp22 (Rno)
- slc17a8: marker via orthology, IEA based on Slc17a8 (Rno)
- trpv1: implicated via orthology, IEA based on Trpv1 (Rno)
- neflb: marker via orthology, IEA based on Nefl (Rno)
- tnfrsf1b (tumor necrosis factor receptor superfamily, member 1B): marker via orthology, IEA based on Tnfrsf1b (Rno)
- myhc4: marker via orthology, IEA based on Myh4 (Rno)
- si:dkey-241l7.2 (si:dkey-241l7.2): marker via orthology, IEA based on Reg3b (Rno)
- myhz1.2: marker via orthology, IEA based on Myh4 (Rno)
- lrp1ab (low density lipoprotein receptor-related protein 1Ab): implicated via orthology, IEA based on LRP1 (Hsa) | marker via orthology, IEA based on Lrp1 (Rno)
- ran: implicated via orthology, IEA based on Ran (Rno)
- tnfa: marker via orthology, IEA based on Tnf (Rno)
- ccl35.1: marker via orthology, IEA based on Ccl5 (Rno)
- qars1: marker via orthology, IEA based on Qars1 (Rno)
- nts: marker via orthology, IEA based on Nts (Rno)
- gdnfb: marker via orthology, IEA based on Gdnf (Rno)
- mtor: implicated via orthology, IEA based on Mtor (Rno)
- capn2l: marker via orthology, IEA based on Capn2 (Rno)
- hsd3b2: marker via orthology, IEA based on Hsd3b1 (Rno)
- hrh3: implicated via orthology, IEA based on Hrh3 (Rno)
- gc: marker via orthology, IEA based on GC (Hsa)
- si:ch211-125e6.14: marker via orthology, IEA based on Reg3b (Rno)
- cyp11a1.2: marker via orthology, IEA based on Cyp11a1 (Rno)
- hgfa: implicated via orthology, IEA based on HGF (Hsa)
- il1b: marker via orthology, IEA based on Il1b (Rno)
- casp3b: marker via orthology, IEA based on Casp3 (Rno)
- hmgb1b: implicated via orthology, IEA based on Hmgb1 (Rno)
- si:ch211-125e6.5: marker via orthology, IEA based on Reg3b (Rno)
- nos1apa: marker via orthology, IEA based on Nos1ap (Rno)
- kars1: marker via orthology, IEA based on Kars1 (Rno)
- si:dkey-241l7.5: marker via orthology, IEA based on Reg3b (Rno)
- c3a.4: marker via orthology, IEA based on C3 (Rno)
- plaua: marker via orthology, IEA based on Plau (Rno)
- casp8: marker via orthology, IEA based on Casp8 (Rno)
- abcc8b: marker via orthology, IEA based on Abcc8 (Rno)
- jam3a: marker via orthology, IEA based on Jam3 (Rno)
- gfra1b: marker via orthology, IEA based on Gfra1 (Rno)
- cyp17a1 (cytochrome P450 family 17 subfamily A member 1): marker via orthology, IEA based on Cyp17a1 (Rno)
- grin1a: marker via orthology, IEA based on Grin1 (Rno)
- amigo3: marker via orthology, IEA based on Amigo3 (Rno)
- jak1: marker via orthology, IEA based on Jak1 (Rno)
- pcsk5a: marker via orthology, IEA based on Pcsk5 (Rno)
- lrp1aa: marker via orthology, IEA based on Lrp1 (Rno) | implicated via orthology, IEA based on LRP1 (Hsa)
- apoa1b: marker via orthology, IEA based on Apoa1 (Rno)
- myhz2: marker via orthology, IEA based on Myh4 (Rno)
- myhz1.3: marker via orthology, IEA based on Myh4 (Rno)
- kcnj8: marker via orthology, IEA based on Kcnj8 (Rno)
- nfkbiab: implicated via orthology, IEA based on Nfkbia (Rno)
- il1fma: implicated via orthology, IEA based on IL1RN (Hsa)
- ranbp1: marker via orthology, IEA based on Ranbp1 (Rno)
- si:dkey-241l7.6: marker via orthology, IEA based on Reg3b (Rno)
- serpinf1: implicated via orthology, IEA based on SERPINF1 (Hsa)
- si:ch211-125e6.13: marker via orthology, IEA based on Reg3b (Rno)
- slc17a7b: marker via orthology, IEA based on Slc17a7 (Rno)
- fto: implicated via orthology, IEA based on Fto (Rno)
- gsk3ba: implicated via orthology, IEA based on Gsk3b (Rno)
- kcnc4: marker via orthology, IEA based on Kcnc4 (Rno)
- crhb: marker via orthology, IEA based on Crh (Rno)
- jam3b: marker via orthology, IEA based on Jam3 (Rno)
- crcp: marker via orthology, IEA based on Crcp (Rno)
- plaub: marker via orthology, IEA based on Plau (Rno)
- casp7: marker via orthology, IEA based on Casp7 (Rno)
- fas: marker via orthology, IEA based on Fas (Rno)
- gdnfa: marker via orthology, IEA based on Gdnf (Rno)
- gfra3: marker via orthology, IEA based on Gfra3 (Rno)
- nlgn2b: marker via orthology, IEA based on Nlgn2 (Rno)
- pmp22a: marker via orthology, IEA based on Pmp22 (Rno)
- cers2b: marker via orthology, IEA based on Cers2 (Rno)
- icam3: marker via orthology, IEA based on Icam1 (Rno)
- oprl1: marker via orthology, IEA based on Oprl1 (Rno)
- il6: marker via orthology, IEA based on Il6 (Rno)
- mmp9: marker via orthology, IEA based on Mmp9 (Rno)
- grin2ba: marker via orthology, IEA based on Grin2b (Rno)
- rangap1a: marker via orthology, IEA based on Rangap1 (Rno)
- map2: marker via orthology, IEA based on Map2 (Rno)
- agt: implicated via orthology, IEA based on Agt (Rno)
- si:dkey-241l7.4: marker via orthology, IEA based on Reg3b (Rno)
- pdgfrb: marker via orthology, IEA based on Pdgfrb (Rno)
- tlr4ba: implicated via orthology, IEA based on Tlr4 (Rno)
- ptafr: marker via orthology, IEA based on Ptafr (Rno)
- gpx3: marker via orthology, IEA based on Gpx3 (Rno)
- apoeb: marker via orthology, IEA based on Apoe (Rno)
- si:ch211-125e6.12: marker via orthology, IEA based on Reg3b (Rno)
- serpine1: implicated via orthology, IEA based on Serpine1 (Rno)
- bdkrb2: marker via orthology, IEA based on Bdkrb2 (Rno)
- zgc:172053 (zgc:172053): marker via orthology, IEA based on Reg3b (Rno)
- dbn1: marker via orthology, IEA based on Dbn1 (Rno)
- c3a.1: marker via orthology, IEA based on C3 (Rno)
- nlgn3a: marker via orthology, IEA based on Nlgn3 (Rno)
- ccl38.6: marker via orthology, IEA based on Ccl2 (Rno)
- snw1: implicated via orthology, IEA based on Snw1 (Rno)
- pcsk5b (proprotein convertase subtilisin/kexin type 5b): marker via orthology, IEA based on Pcsk5 (Rno)
- fgfr1b: marker via orthology, IEA based on Fgfr1 (Rno)
- jun: marker via orthology, IEA based on Jun (Rno)
- kcnj11: marker via orthology, IEA based on Kcnj11 (Rno)
- myhz1.1l: marker via orthology, IEA based on Myh4 (Rno)
- nf1a: marker via orthology, IEA based on Nf1 (Rno)
- bloc1s2: implicated via orthology, IEA based on Bloc1s2 (Rno)
- nmnat1: marker via orthology, IEA based on Nmnat1 (Rno)
- si:dkey-63b1.1: marker via orthology, IEA based on Bdkrb2 (Rno)
- fgfr1a: marker via orthology, IEA based on Fgfr1 (Rno)
- cacna1hb: marker via orthology, IEA based on Cacna1h (Rno)
- apoa1a: marker via orthology, IEA based on Apoa1 (Rno)
- capn1: marker via orthology, IEA based on Capn1 (Rno)
- cacna1ha: marker via orthology, IEA based on Cacna1h (Rno)
- slc17a7a: marker via orthology, IEA based on Slc17a7 (Rno)
- lectin: marker via orthology, IEA based on Reg3b (Rno)
- elavl4: marker via orthology, IEA based on Elavl4 (Rno)
- hgfb: implicated via orthology, IEA based on HGF (Hsa)
- rpsa (ribosomal protein SA): marker via orthology, IEA based on Rpsa (Rno)
- ptn: marker via orthology, IEA based on Ptn (Rno)
- capn2b: marker via orthology, IEA based on Capn2 (Rno)
- cav1: marker via orthology, IEA based on Cav1 (Rno)
- capn2a: marker via orthology, IEA based on Capn2 (Rno)
- bdnf: marker via orthology, IEA based on Bdnf (Rno)
- myhb (myosin, heavy chain b): marker via orthology, IEA based on Myh4 (Rno)
- caspbl: implicated via orthology, IEA based on Casp12 (Rno)
- caspb: implicated via orthology, IEA based on Casp12 (Rno)
- si:ch73-208g10.1: marker via orthology, IEA based on Icam1 (Rno)
- mag: implicated via orthology, IEA based on Mag (Rno)
- si:dkey-241l7.3 (si:dkey-241l7.3): marker via orthology, IEA based on Reg3b (Rno)
- casp3a: marker via orthology, IEA based on Casp3 (Rno)
- cyp17a2: marker via orthology, IEA based on Cyp17a1 (Rno)
- myhz1.1 (myosin, heavy polypeptide 1.1, skeletal muscle): marker via orthology, IEA based on Myh4 (Rno)
- nlgn2a: marker via orthology, IEA based on Nlgn2 (Rno)
- creb1a (cAMP responsive element binding protein 1a): marker via orthology, IEA based on Creb1 (Rno)
- cat: marker via orthology, IEA based on Cat (Rno)
- caspa: implicated via orthology, IEA based on Casp12 (Rno)
- hmox1a: implicated via orthology, IEA based on Hmox1 (Rno)

Identifier: DOID:11446
Synonyms: Sciatic Nerve Disease; sciatic nerve diseases; Sciatic Nerve Injuries; Sciatic Nerve Injury; Sciatic Nerve Neuralgia-Neuritis; Sciatic Nerve Palsies
Parent terms: is a lesion of sciatic nerve
